Disease: X-linked panhypopituitarism
Species: Drosophila melanogaster
Database: Alliance of Genome Resources disease annotations
Description: A combined pituitary hormone deficiency that has material basis in duplications in the SOX3 gene on chromosome Xq27.1.
Identifier: DOID:0111779
Synonyms: PHPX; pituitary dwarfism IV
Parent terms: is a X-linked monogenic disease; is a combined pituitary hormone deficiency
Evidence codes: IEA electronic annotation

Associated genes (2):
- SoxN (SoxNeuro): implicated, CEA (P{UAS-SoxN.A34}unspecified) PMID:28246169
- D (Dichaete): implicated via orthology, IEA based on SOX3 (Hsa)
